Phenotype: normal protein localization to mitotic spindle pole body during G2
Species: Schizosaccharomyces pombe
Database: PomBase single-locus phenotype annotations
Description: A cell phenotype observed in the vegetative growth phase of the life cycle in which the localization of a protein to the mitotic spindle pole body is normal (i.e. indistinguishable from wild type) during G2 phase of the cell cycle.
Identifier: FYPO:0002968
Synonyms: normal protein localisation to mitotic spindle pole body during G2; normal protein localization to mitotic SPB during G2; normal protein localization to spindle pole body during G2 vegetative growth
Parent terms: is a normal protein localization to mitotic spindle pole body during interphase

Genes whose perturbation gives this phenotype (1):
- dnt1 (nucleolar protein Dnt1): dnt1delta (deletion, microscopy) PMID:22809626
